Organism: Homo sapiens
Source: Enrichr library PheWeb 2019
Set type: genes mapped to variants associated with a trait
Resource: http://pheweb.sph.umich.edu/

Genes (23):
- ARL15 (ARF like GTPase 15)
- COL25A1 (collagen type XXV alpha 1 chain)
- CX3CR1 (C-X3-C motif chemokine receptor 1)
- EYA1 (EYA transcriptional coactivator and phosphatase 1)
- FGF12 (fibroblast growth factor 12)
- FLRT3 (fibronectin leucine rich transmembrane protein 3)
- FUNDC1 (FUN14 domain containing 1)
- GPC6 (glypican 6)
- HNF1B (HNF1 homeobox B)
- ITGA1 (integrin subunit alpha 1)
- LONRF1 (LON peptidase N-terminal domain and ring finger 1)
- MACROD2 (mono-ADP ribosylhydrolase 2)
- MKRN2OS (MKRN2 opposite strand)
- NPAS3 (neuronal PAS domain protein 3)
- PSD3 (pleckstrin and Sec7 domain containing 3)
- PTPRD (protein tyrosine phosphatase receptor type D)
- PWWP2B (PWWP domain containing 2B)
- SDK2 (sidekick cell adhesion molecule 2)
- TCL1B (TCL1 family AKT coactivator B)
- TSEN2 (tRNA splicing endonuclease subunit 2)
- WSCD2 (WSC domain sialate O sulfotransferase 2)
- ZDHHC11 (zDHHC palmitoyltransferase 11)
- ZDHHC11B (zDHHC palmitoyltransferase 11B (putative))

Gene list: Cerebral ischemia
